# VxPx Cargo-Targeting To Cilium R-HSA-5620916

Organism: Homo sapiens
Source: Enrichr library Reactome 2022
Set type: genes taking part in a curated pathway
Resource: https://reactome.org/download-data

Genes (21):
- ARF4 (ARF GTPase 4)
- ASAP1 (ArfGAP with SH3 domain, ankyrin repeat and PH domain 1)
- CNGA2 (cyclic nucleotide gated channel subunit alpha 2)
- CNGA4 (cyclic nucleotide gated channel subunit alpha 4)
- CNGB1 (cyclic nucleotide gated channel subunit beta 1)
- EXOC1 (exocyst complex component 1)
- EXOC2 (exocyst complex component 2)
- EXOC3 (exocyst complex component 3)
- EXOC4 (exocyst complex component 4)
- EXOC5 (exocyst complex component 5)
- EXOC6 (exocyst complex component 6)
- EXOC7 (exocyst complex component 7)
- EXOC8 (exocyst complex component 8)
- PKD1 (polycystin 1, transient receptor potential channel interacting)
- PRKD2 (protein kinase D2)
- PTGES2 (prostaglandin E synthase 2)
- RAB11A (RAB11A, member RAS oncogene family)
- RAB11FIP3 (RAB11 family interacting protein 3)
- RAB3IP (RAB3A interacting protein)
- RAB8A (RAB8A, member RAS oncogene family)
- RHO (rhodopsin)
